Organism: Saccharomyces cerevisiae
Source: YeastCyc, ConsensusPathDB

Genes (1):
BDH1

Pathway: (R,R)-butanediol degradation
